GO term: beta2-adrenergic receptor activity
Species: Macaca mulatta
Database: Gene Ontology annotations
Description: Combining with epinephrine or norepinephrine to initiate a change in cell activity via activation of a G protein, with pharmacological characteristics of beta2-adrenergic receptors.
Identifier: GO:0004941
Synonyms: beta2 adrenoceptor
Parent terms: is a beta-adrenergic receptor activity
Aspect: molecular function
Evidence codes: IBA biological aspect of ancestor; IEA electronic annotation; ISS sequence or structural similarity

Genes annotated directly (2):
- ADRB2 (adrenoceptor beta 2): enables, IBA; IEA; ISS
- GPR88 (G protein-coupled receptor 88): enables, IEA
